Organism: Homo sapiens
Source: miRecords validated targets

Validated targets (201):
- ARHGEF1: PMID 15685193
- SLC50A1: PMID 15685193
- RDH10: PMID 17724173
- NFIC: PMID 15685193
- DVL2: PMID 15685193
- ANXA8L1: PMID 15685193
- SYPL1: PMID 15685193
- PODXL: PMID 15685193
- OSBPL8: PMID 15685193
- TSPAN15 (tetraspanin 15): PMID 18042700
- CTNND1: PMID 15685193
- SLC25A30: PMID 15685193
- CDK6: PMID 17308079, 15685193, 18607543
- ROCK2: PMID 21672940
- DHCR24: PMID 15685193
- PRKD1: PMID 18042700
- CHST14: PMID 15685193
- PHF19: PMID 15685193
- LAMC1: PMID 16549876
- SPDL1: PMID 15685193
- TMEM248: PMID 15685193
- SEC11A: PMID 15685193
- LMNB1: PMID 15685193
- FCHO2: PMID 15685193
- RHOV: PMID 15685193
- EZH2: PMID 21672940
- TJP2: PMID 15685193
- ARRDC1 (arrestin domain containing 1): PMID 18042700
- SUCLG2 (succinate-CoA ligase GDP-forming subunit beta): PMID 16549876
- VPS37C: PMID 15685193
- USP49: PMID 15685193
- MAPK1IP1L: PMID 15685193
- STOM: PMID 15685193
- TUBB6 (tubulin beta 6 class V): PMID 15685193
- SWAP70: PMID 15685193
- LRRC1: PMID 15685193
- SENP8: PMID 18042700
- LDLR: PMID 20042474
- VCF1: PMID 18042700
- HTATIP2: PMID 15685193
- TARBP1: PMID 15685193
- SLC16A1: PMID 16549876, 15685193
- GTPBP8: PMID 15685193
- CDC14B: PMID 15685193
- SHLD2: PMID 15685193
- AK2: PMID 15685193
- TRIM29: PMID 15685193
- RELA: PMID 15685193
- CERS2: PMID 15685193
- ABHD5: PMID 15685193
- ZNF790 (zinc finger protein 790): PMID 15685193
- CHODL: PMID 18042700
- F11R: PMID 15685193
- CDCA7L: PMID 15685193
- VAMP3: PMID 16549876, 18042700, 15685193
- APEX2: PMID 15685193
- DNAJC1: PMID 15685193
- ZCCHC24: PMID 15685193
- CDK4: PMID 15685193
- AP1M2: PMID 15685193
- TSC22D4: PMID 15685193
- STX2: PMID 15685193
- RARG: PMID 15685193
- RHOG (ras homolog family member G): PMID 18042700
- HADHB: PMID 15685193
- CDCA7: PMID 15685193
- INO80C: PMID 15685193
- NEK9: PMID 15685193
- ANKRD27: PMID 15685193
- TLCD3A: PMID 15685193
- ERH: PMID 18042700
- HADH: PMID 15685193
- PGRMC2: PMID 15685193
- ZBED3: PMID 15685193
- G3BP1: PMID 15685193
- ATP6V0E1: PMID 16549876, 15685193
- ACAA2: PMID 16549876, 15685193
- LITAF: PMID 15685193
- EYA4: PMID 15685193
- PTPN12: PMID 15685193
- SERPINB6: PMID 15685193
- PAPSS2: PMID 15685193
- SMAD5: PMID 15685193
- SERP1: PMID 15685193
- TMEM263: PMID 15685193
- CLDND1: PMID 15685193
- BACE1: PMID 22178568
- PPP1R13L (protein phosphatase 1 regulatory subunit 13 like): PMID 15685193
- NIBAN2: PMID 15685193
- CTDSP1: PMID 18042700, 15685193
- IFRD2: PMID 15685193
- MAPK14: PMID 15685193
- GMCL1: PMID 15685193
- LDLRAP1: PMID 15685193
- LOC552891: PMID 15685193
- CREB3L2: PMID 15685193
- FAM177A1: PMID 15685193
- PTBP1: PMID 15685193
- MPHOSPH9: PMID 15685193
- UHRF1: PMID 15685193
- AHR: PMID 15685193
- ASPRV1: PMID 15685193
- BTG3: PMID 15685193
- BLOC1S6: PMID 15685193
- B4GALT1: PMID 15685193
- KIAA1102: PMID 15685193
- ITPRID2: PMID 15685193
- FA2H: PMID 18042700
- DFFB: PMID 15685193
- CAV1: PMID 15685193
- CTDSP2: PMID 15685193
- MAD2L2: PMID 15685193
- ARHGAP29: PMID 15685193
- ARFIP1: PMID 15685193
- TEAD1: PMID 15685193
- MYO10: PMID 18042700
- UHMK1: PMID 15685193
- ALDH9A1: PMID 15685193
- GINM1: PMID 15685193
- PLP2: PMID 15685193
- TRIP11: PMID 15685193
- ENDOD1: PMID 15685193
- NFATC1: PMID 18042700
- PLSCR3: PMID 18042700
- NAA15: PMID 15685193
- CD164: PMID 16549876, 15685193
- RBMS1: PMID 15685193; PMID 15685193
- SYNGR2: PMID 15685193
- CEBPA (CCAAT enhancer binding protein alpha): PMID 18451139, 15685193
- GNAI3: PMID 15685193
- SLC15A4: PMID 15685193
- BDNF: PMID 19703567
- NID1: PMID 18042700
- RFFL: PMID 18042700
- E2F5: PMID 18042700
- SMCO4: PMID 15685193
- QSER1: PMID 15685193
- ACTR8: PMID 15685193
- RYK: PMID 15685193
- TLN1: PMID 15685193
- SLC30A7: PMID 15685193
- USP48: PMID 15685193
- CAPRIN2: PMID 18042700
- NEK6: PMID 15685193
- SNAI2: PMID 15685193
- ELOVL1: PMID 15685193
- GAS2L1: PMID 16549876, 18042700
- SP1: PMID 15685193
- TMEM109: PMID 15685193
- ARPC1B: PMID 15685193
- CYP1B1: PMID 15685193
- HEBP2: PMID 15685193
- SLC22A5: PMID 15685193
- unknown: PMID 18042700, 15685193
- DCTD: PMID 15685193
- LRRC58: PMID 15685193
- LOC285908: PMID 18042700
- CHSY1: PMID 15685193
- ZFP36L2 (ZFP36 like 2 zinc finger CCCH-type): PMID 18042700
- PTTG1IP: PMID 15685193
- MDFIC: PMID 15685193
- RBM47 (RNA binding motif protein 47): PMID 15685193
- ARAF: PMID 15685193
- MYH9: PMID 15685193
- KATNA1: PMID 15685193
- TNFRSF21 (TNF receptor superfamily member 21): PMID 15685193
- SLC17A5: PMID 15685193
- MMADHC: PMID 18042700
- TOM1L1: PMID 15685193
- ECI2 (enoyl-CoA delta isomerase 2): PMID 15685193
- NECAP2 (NECAP endocytosis associated 2): PMID 15685193
- PDLIM7: PMID 18042700
- TMBIM1: PMID 15685193
- DNM2: PMID 15685193
- PGF: PMID 18042700
- NME4 (NME/NM23 nucleoside diphosphate kinase 4): PMID 15685193
- CPNE3: PMID 15685193
- MTMR6: PMID 15685193
- STX10 (syntaxin 10): PMID 18042700, 15685193
- CD59: PMID 15685193
- TSKU: PMID 15685193
- OAF: PMID 15685193
- JAKMIP1: PMID 18042700
- KANK1 (KN motif and ankyrin repeat domains 1): PMID 15685193
- RNPEPL1: PMID 15685193
- POLR3G: PMID 15685193
- ELK3: PMID 20144220
- DEPDC1: PMID 15685193
- GSN: PMID 15685193
- ELF4: PMID 15685193
- TWIST2: PMID 15685193
- LOC286077: PMID 15685193
- PLOD3: PMID 15685193
- PARP16: PMID 15685193
- RASSF5: PMID 15685193
- AHRR: PMID 15685193
- IQGAP1: PMID 15685193
- MAN2A1: PMID 15685193
- DRAM1: PMID 15685193
- CCN2: PMID 15685193
- PGM1: PMID 15685193

microRNA: hsa-miR-124
